Organism: Drosophila melanogaster
Source: Gene Ontology annotations
Aspect: biological process
Evidence codes: IDA direct assay; IGI genetic interaction

Genes annotated directly (3):
- mbc (myoblast city): involved in, IDA PMID:15457211
- PsGEF (Protostome-specific GEF): involved in, IDA PMID:19422675
- Sos (Son of sevenless): involved in, IGI with Rac1 PMID:17114045

GO term: positive regulation of Rac protein signal transduction
Any process that activates or increases the frequency, rate or extent of Rac protein signal transduction.
Identifier: GO:0035022
Synonyms: up regulation of Rac protein signal transduction; up-regulation of Rac protein signal transduction; upregulation of Rac protein signal transduction
Parent terms: is a regulation of Rac protein signal transduction; is a positive regulation of small GTPase mediated signal transduction
Regulates: positively regulates Rac protein signal transduction
